# ZNF74 (zinc finger protein 74)

Organism: Homo sapiens
Source: ChEA3 tissue library, upper GI
Content: genes co-expressed with the factor in samples of this tissue

Co-expressed genes (300):
RPL23AP73, ALK, HMX2, MAPRE3, UBE2NL, CDK5, FBLL1, RP11-561N12.6, RP1-13D10.3, RAB28P2, CCDC188, RAB28P3, IPO8P1, ALDOAP1, MAPT, BCHE, HNRNPA1P5, DPYSL5, FGF13, PCDHA13, RP11-745A24.1, CEACAM8, GNG7, LEKR1, SLC6A5,
MAD2L1BP, C16orf82, SYN1, DUSP8, ETV7, SLC22A17, REEP1, HNRNPCP8, ZCCHC12, LRP2BP, RP13-650G11.1, ATE1OSP, SP9, RET, AC017081.2, RPL37P3, RNASEK-C17orf49, MTMR6, TRUB2, MFSD1P1, TIGD4, TSBP1, CD200, JAKMIP1, KRT18P61,
RPS7P5, CNTNAP4, SYT5, LANCL3, TBCB, RP11-730B22.1, RP11-498M14.1, ERC2, OLFM1, KIF17, GDNF, MOXD1, TAS2R12P, PTCHD3P2, PPP1R17, FOXB1, NCKIPSD, ATP5F1BP1, RP11-131J4.12, UQCRFS1P2, NDUFA5, RP11-512G4.1, DDX43P2, PCMTD1P7, HCRT,
RPSAP66, PRCD, KIAA1549, USP9YP13, F8A3, GTSF1, TMPRSS7, GAP43, TTLL1, FGF2, P3H1, FTH1P23, RP11-451M19.2, DLGAP2, PODNL1, PSG11, OR52A1, ENHO, ATP1A3, AC241377.1, SRGAP3, NTS, KATNAL1, OGDHL, NR2C2AP,
COA8, DNLZ, RP11-296E7.1, TUBB2A, PHOX2A, PCSK1N, RP11-173M1.5, TUBB3, DUSP26, RP4-657E11.10, PDGFC, RAB33A, TREML2, GRIA2, CPAMD8, ASTN1, CRY1, KDSR, RPL23AP66, FOXL2NB, AC020983.5, HTR1F, FAM216B, PCDH15, RP11-386M24.1,
MAP1LC3A, RP11-564D11.3, RWDD4P2, PHEX, MARCHF1, SEZ6L, PPIL6, RP11-356O24.1, TMC3, GRIK1, MYRFL, RPL17P49, NLRP11, RTN4, KHDRBS3, KCTD16, DCX, RP11-216N21.2, FSD1L, C6orf52, ABHD12, C19orf12, STMN2, MRPL19, SLC9A6,
GSG1, PPIL1, WSCD2, LRFN2, RP13-395E19.4, CACNG3, AP000436.4, DMRT1, EVC2, RP11-548K12.6, TKFC, BMS1P11, KCNIP1, FAM187A, RBX1, PAICSP1, AC005300.5, SORCS1, RP11-229P13.27, SCD5, RP11-578O24.2, CAP2, ETNPPL, MPPED2, FAM153B,
TXNL4B, NPM1P18, IL17D, ASB12, RP11-424C20.2, NUP43, TMEM59L, ARPP21, CR769776.3, CR848007.5, CRIP3, SUCLA2P1, CEND1, CNOT7P2, OPRM1, TAGLN3, ERICH6B, CYFIP2, BNIP3P37, TNIK, ZIC5, RAD51AP1P1, SCRT2, ERCC2, CNTNAP2,
SSTR2, PLPP4, TUBA1A, MTCYBP4, ZDHHC16, TMSB10P2, NOAZFP, NEFL, AC005086.2, TRHDE, ADA2, BMS1P9, CCL25, AC063976.7, FSTL5, ROM1, HTR2A, MEIS3, RIPPLY2, FMC1-LUC7L2, KLF2P2, SBK1, RPUSD3, SLC5A12, MEN1,
NPY, SCG2, GPX6, AANAT, RP11-368M16.6, WNT7A, CRMP1, AMER2, L1CAM, FEZF1, ZNF385C, ZNF524, IQCJ, PFDN4, PXYLP1, PNMA2, PTPN20, RIMBP2, ZNF493, MTND1P9, ARMCX3, POU2F2, INA, NRBF2, CCDC74BP1,
RP11-543P15.1, WDSUB1, GUCY1A1, RP11-188C12.2, FAM9A, DCDC2C, NECAB1, RNF112, NDRG4, SLC22A7, APBB1, DRC7, CLASP2, MAP1A, RPL7AP11, RP11-153I24.5, NDNF, XRRA1, GUSBP1, CAMK2N1, CALM2, NGB, UCHL1, FIMP1, SLC5A7,
FLOT1, IRGQ, MAGED4B, CYRIA, RP4-673D20.6, RPL12P30, FAR2P1, SPAG8, FGF10, SLC25A21, EIF2AK4, LONP1, FAM180B, FBP1, RP5-1022E24.6, NAPG, HOXB13, RUSC2, RP11-423H2.1, HS6ST2, RP1-152L7.8, EDC3, FMC1, RP11-42D20.1, HSBP1
